Organism: Homo sapiens
Source: ChEA3 tissue library, colon
Content: genes co-expressed with the factor in samples of this tissue

Co-expressed genes (300):
CCDC122 SSTR2 MYLK3 HNRNPA1P54 PGBD4 SAG FAM228B CFAP74 HTN1 ZNF445 TTC7B SHISA9 KLRD1 RP11-307A17.2 CLN5 NANOG SLC35E3 ZNF383 INTU ZBTB8B KIR3DX1 CYB5R5 ZNF26 GALR1 KIF6
MCF2L2 CFAP251 LDHAL6CP RPS6KA5 MTO1 CYP4F8 ZSCAN30 NPFFR1 KYNU WTIP RP5-1000K24.2 PKD1L2 ADAM32 CACNA1A OLA1P3 KCNB1 FGF13 ZNF891 CCDC144A TMEM192 TSPAN10 ACBD7 C2orf81 TRIM73 TOGARAM2
ZNF793 TRMT9B RP11-169L17.3 PLA2G2C SLC7A14 SEC14L6 FAM241A WDPCP ZNF527 FAM221A CFAP221 FRRS1L RILPL1 PLEKHD1 MTRFR PCDHA4 SCD5 KIAA2012 OPA3 DENND2C SLC36A2 ZNF726 ATXN3 TCTN1 USP8
FAM227A KCNA7 ZNF426 FTO CRX CCDC30 TMEM213 YWHAQP5 TERB1 ZNF562 OR7D2 RHD ZNF850 TCF23 EFCAB6 OPRM1 AP4S1 MORN3 SLC1A6 SLC4A8 MAGI2 STK33 CYP46A1 ZNF774 PARP15
CYP1A2 CFAP69 ASB3 CEACAM22P RP11-58E21.1 TMEM116 C2orf92 AP002962.1 SRD5A1 WDR31 ADGRD2 ZNF554 PPIAL4G ZDHHC15 KCNG4 CTD-2554C21.2 UNC80 CCDC125 LCLAT1 UNC13C SLC19A4P HELB CIMIP5 MGAT4C EPPIN
C8orf34 CSMD3 CFAP92 SFXN2 RP11-624J6.2 SCAND2P RIPPLY3 SPTLC3 TNFRSF9 ZC3H11D ZNF670-ZNF695 CTC-539A10.7 ST8SIA5 MLANA FBXO15 RP11-77H9.1 CFAP97D1 PPP5D1P TMPRSS11B ZNF506 RPAP2 FRK ERVW-1 HTN3 TCAF2
ORAI2 ASPA NME7 ZNF667 TMC2 SCRG1 SLFN12L AC008072.1 ARL10 ZYG11A CFAP107 CACNB4 ADCY2 CTCFL CCL16 RP11-74M13.4 DRAXIN DRC8 SVOP ZFP42 CA5A SPATA6L ZFP82 VWA5B1 RP11-586D19.1
ZKSCAN3 EFCAB12 ZNF713 DNAL1 MIPOL1 POTEC P2RX5-TAX1BP3 GTF2IP7 ZNF99 RGSL1 AC110926.4 CCDC169 ZBTB8A NTRK3 ZNF101 CA5B NEDD4 NEGR1 EYS CCDC38 CHST12 BEND2 ZNF225 CACNG8 TRIM72
AS3MT AP006285.1 AP006285.2 TMEM212 ZNF419 TPTE2P2 AL023806.1 MORC4 SLITRK5 IQCF3 DMC1 TPH2 AC008132.13 KCNV1 ZNF37BP ZNF8 CRPPA CYP3A43 SLC27A5 GRM6 ZNF333 ARHGAP28 AKR1B15 ZNF568 CYSLTR1
RAD51D WHAMMP3 GPR137C SLC26A8 FAM153CP ASB18 GLB1L3 TMEM78 FAM221B BSND RNF115 ZNF471 MAS1 ORC4 TRAPPC3L ZNF480 GTF2IP11 RP11-111M22.2 GADL1 SLC4A5 DYNAP ZNF791 AP1M1 ZFP14 ZNF583
L2HGDH POU5F2 AP003068.18 FBXW12 OLAH KIAA1328 XRCC2 LIN28A PLEKHA5 RBM22P2 TP63 CNKSR3 PAAF1 MYCBPAP CNDP1 KCNMB3 A2ML1 PCDHA9 CTB-167G5.6 ZNF780A TIGD1 TTC34 ZNF626 ADAMTS16 LYRM4
SLC16A10 HYDIN ANKRD20A19P CA6 ZNF493 PDE11A ADAMTSL3 NXNL2 FBXO48 C12orf76 ZNF470 C5AR2 CYP27C1 RP11-231P20.2 ZNF347 CPAMD8 RP11-484L7.2 ZNF37A HINFP CNR2 GLIPR1L2 RP11-455G16.1 SLC36A3 RP11-386I23.1 ATP5F1AP10

Transcription factor: ZNF382 (zinc finger protein 382)
